Organism: Macaca mulatta
Source: Gene Ontology annotations
Aspect: cellular component
Evidence codes: IEA electronic annotation

Genes annotated directly (3):
- MAP2 (microtubule associated protein 2): located in, IEA
- SYT5 (synaptotagmin 5): located in, IEA
- TRIM46 (tripartite motif containing 46): located in, IEA

GO term: proximal neuron projection
The portion of an axon or dendrite that is close to the neuronal cell body.
Identifier: GO:1990769
Parent terms: is a neuron projection
